Organism: Homo sapiens
Source: Harmonizome dataset TargetScan Predicted Conserved microRNA Targets
Set type: microRNA
Association: target gene-microRNA associations predicted using conserved miRNA seed sequences
Measurement: association by computational motif search

Genes (135):
PAFAH1B1, UQCC1, KSR1, MXD4, ANKRD52, MBD6, PTGR3, RECK, ARID4A, BRPF1, ABCG4, FURIN, FBXO21, STAT3, PPP2R2A, BHLHE22, MGAT4A, CDK13, RIMKLA, TNRC6C, NCDN, CFAP263, IL13RA1, MCC, MAPK1,
ATG10, TAB3, FGD1, ZRANB1, ZIC4, UBE2W, SLC2A12, WBP11, FAM53C, UBR5, PRPF40A, MOB1B, RFWD3, SPRY1, ZBTB3, KIT, SPTY2D1, PHF8, PTP4A2, SMARCD1, NCS1, SPOCK2, RAPH1, CACNA1E, TLN2,
ZBTB20, BCLAF3, CFTR, LMO4, MBOAT2, RNF121, RNF43, HDAC9, EXTL3, MRPL42, PCYT1B, PDE5A, STIM1, CSF3, CACNA1D, KIF1B, SLC39A10, SNX27, PID1, DLG3, C8orf44-SGK3, ZNRF3, SGK3, ECE1, TTYH1,
ZBTB7A, TENM2, PFN2, GLIS2, EYA3, SDHAF2, MARK4, DLG2, PAFAH1B2, TBL1X, ATXN7L3, MMP2, PPIL6, DEDD2, ZBTB44, PARVA, SYT1, GJC1, DGKG, ZFHX4, ASH1L, GABRE, MYO5A, SHOC2, NR1D2,
SEMA4G, SLC30A9, SEMA4C, ACAN, TLK2, MTPN, WIPF2, BCL11A, AGO1, PPP1R37, RLIM, ATXN1, TBC1D20, ETS1, PHF21A, PRCD, GDF11, CNIH2, OPCML, TMEM178B, FBXL20, SPRY3, RUNX1, ESS2, KLF12,
NDST1, ZFTA, BCL11B, GPR173, ZFAND5, PRKCE, STAMBP, PACSIN1, IGF2BP1, NXPH3

Set: hsa-miR-371b-3p
Link: http://www.targetscan.org/cgi-bin/targetscan/vert_70/targetscan.cgi?mirg=hsa-miR-371b-3p
